hsa-miR-455-3p
Homo sapiens, Harmonizome dataset MiRTarBase microRNA Targets

Link: http://mirtarbase.mbc.nctu.edu.tw/php/detail.php?mirtid=MIRT037803
Set type: microRNA
Association: target gene-microRNA associations from low-throughput or high-throughput microRNA targeting studies
Measurement: association by data aggregation

Genes (110):
HSDL1 RANBP3 BCL2L12 SLC4A2 PWP2 TFE3 MTFR1 HMGN2 USP5 TMEM115 MAP1B LYRM1 NISCH PFKP DYRK1B LRP11 TSC22D4 CISD2 BAIAP2 NDUFS7 WBP2 UTRN STX16 COL3A1 EIF3D
YWHAZ U2AF2 SRM BRD4 PGRMC1 ERI3 DAZAP2 KPNB1 CDC45 ADGRL2 HSP90AB1 FDX1 NT5DC2 H2BC5 AP1B1 MGRN1 GBA2 SYNGR2 RRP1B PRPF40A INTS10 VPS4A TOR1AIP2 H3C15 SCD
EIF4G1 MAEA RAD23A HNRNPC RHOC NPTN USP10 UTP4 MT-ND4 RPL8 EPHA7 MT-ND1 LIMD1 CDKN2A BPTF EEF1A1 AGL XPR1 CLSTN1 BMPR1A RPS27 HYOU1 SRRM2 TNRC18 ATP6AP1
CUX1 MAPRE2 CAD BTF3 PGM3 DYNC1H1 RRP7A PLEKHM2 WRAP53 SHCBP1 N4BP2L2 SON SAT1 H1-4 INTS4 RPS5 ELOVL1 RPS15A HERC1 CRIM1 EVC RPS2 ACTB PPIA RNF216
GALM EIF2B2 YRDC DDX55 GIGYF2 POLR2B PTPRF SIN3A AGO1 LZIC
